Organism: Homo sapiens
Source: Harmonizome dataset HMDB Metabolites of Enzymes
Set type: metabolite
Association: protein-metabolite associations by manual literature curation
Measurement: association by literature curation

Genes (34):
- APOA1 (apolipoprotein A1)
- APOA4 (apolipoprotein A4)
- APOA5 (apolipoprotein A5)
- APOB (apolipoprotein B)
- APOC3 (apolipoprotein C3)
- APOE (apolipoprotein E)
- CD36 (CD36 molecule (CD36 blood group))
- CEL (carboxyl ester lipase)
- CES1 (carboxylesterase 1)
- CETP (cholesteryl ester transfer protein)
- CPT1A (carnitine palmitoyltransferase 1A)
- CPT1B (carnitine palmitoyltransferase 1B)
- CPT2 (carnitine palmitoyltransferase 2)
- DGAT1 (diacylglycerol O-acyltransferase 1)
- DGAT2 (diacylglycerol O-acyltransferase 2)
- LIPA (lipase A, lysosomal acid type)
- LIPC (lipase C, hepatic type)
- LIPE (lipase E, hormone sensitive type)
- LIPF (lipase F, gastric type)
- LIPG (lipase G, endothelial type)
- LPL (lipoprotein lipase)
- MGLL (monoglyceride lipase)
- MOGAT1 (monoacylglycerol O-acyltransferase 1)
- MOGAT2 (monoacylglycerol O-acyltransferase 2)
- MOGAT3 (monoacylglycerol O-acyltransferase 3)
- MTTP (microsomal triglyceride transfer protein)
- P4HB (prolyl 4-hydroxylase subunit beta)
- PLB1 (phospholipase B1)
- PNLIP (pancreatic lipase)
- PNLIPRP1 (pancreatic lipase related protein 1)
- PNLIPRP2 (pancreatic lipase related protein 2 (gene/pseudogene))
- PNPLA3 (patatin like domain 3, 1-acylglycerol-3-phosphate O-acyltransferase)
- PNPLA4 (patatin like domain 4, phospholipase and triacylglycerol lipase)
- SLC27A1 (solute carrier family 27 member 1)

Set: TG(22:4(7Z,10Z,13Z,16Z)/20:0/22:6(4Z,7Z,10Z,13Z,16Z,19Z))
Link: http://www.hmdb.ca/metabolites/HMDB54683
